GO term: choline transport
Species: Macaca mulatta
Database: Gene Ontology annotations
Description: The directed movement of choline into, out of or within a cell, or between cells, by means of some agent such as a transporter or pore. Choline (2-hydroxyethyltrimethylammonium) is an amino alcohol that occurs widely in living organisms as a constituent of certain types of phospholipids and in the neurotransmitter acetylcholine.
Identifier: GO:0015871
Parent terms: is a nitrogen compound transport
Aspect: biological process
Evidence codes: IBA biological aspect of ancestor; IEA electronic annotation

Genes annotated directly (3):
- SLC44A1 (solute carrier family 44 member 1): involved in, IEA; IBA
- SLC44A4 (solute carrier family 44 member 4): involved in, IBA; IEA
- SLC5A7 (solute carrier family 5 member 7): involved in, IBA; IEA

Genes annotated directly: involved in, IEA (13):
FLVCR1, FLVCR2, SEC14L1, SLC22A1, SLC22A2, SLC22A3, SLC25A48, SLC35F2, SLC35F3, SLC35F5, SLC44A2, SLC44A3, SLC44A5
